Gene list: BL755 (CSNK2A2)
Species: Homo sapiens
Database: Harmonizome dataset NURSA Protein Complexes
Set type: protein complex
Association: protein-protein complex associations by identification of protein in complex recovered using IP-MS
Measurement: protein complex by immuno-precipitation followed by mass spectrometry

Genes (68):
ACTG1 ALDH1A3 API5 C2CD3 C4B CCT3 CLTC CSNK2A1 CSNK2B CUL2 DARS1 DDX39A DDX5 DSG1 EEF1A1 EEF1A2 EEF1G EPRS1 EXOSC10 FADD FLNA GGA3 GIT1 GTPBP2 HASPIN
HNRNPK HNRNPR HNRNPU HSPA1B HSPA2 HSPA5 HSPA6 HSPA8 HSPB1 IARS1 KARS1 LARS1 LDHA LIMS2 MARS1 MED25 NPM1 NUCLEOLIN PBRM1 PCBP3 PCMT1 PKD1L3 RAB5A RAB5C RARS1
RFC4 RPLP0 SPAG9 SYCP2L TANC2 TARDBP TAS2R16 TENM1 TKT TOP2A TRIP13 TUBA1C TUBA3E TUBA4A TUBB TUBB2A TUBB4B TUBB6
